# signal peptidase complex

Organism: Rattus norvegicus
Source: Gene Ontology annotations
Aspect: cellular component
Evidence codes: IBA biological aspect of ancestor; IEA electronic annotation; ISO sequence orthology; ISS sequence or structural similarity

A protein complex that is located in the endoplasmic reticulum membrane and cleaves the signal sequence from precursor proteins following their transport out of the cytoplasmic space.

Genes annotated directly (7):
- Arxes1 (adipocyte-related X-chromosome expressed sequence 1): part of, IEA; IBA
- Arxes2 (adipocyte-related X-chromosome expressed sequence 2): part of, IEA; IBA
- Sec11a (SEC11 homolog A, signal peptidase complex subunit): part of, ISS; IBA; IEA; ISO
- Sec11c (SEC11 homolog C, signal peptidase complex subunit): part of, ISS; IBA; IEA; ISO
- Spcs1 (signal peptidase complex subunit 1): part of, IEA; IBA; ISO
- Spcs2 (signal peptidase complex subunit 2): part of, IEA; IBA; ISO
- Spcs3 (signal peptidase complex subunit 3): part of, IEA; IBA; ISO

Identifier: GO:0005787
Parent terms: is a membrane protein complex; is a endoplasmic reticulum protein-containing complex; is a serine-type endopeptidase complex; part of endoplasmic reticulum membrane
